Organism: Homo sapiens
Source: Probes & Drugs

Targets (8):
- TGR: biochemical pActivity 4.4
- DNAB: biochemical pActivity 5.47
- ERVW-1 (endogenous retrovirus group W member 1, envelope): biochemical pActivity 4.71
- APAF1 (apoptotic peptidase activating factor 1): biochemical pActivity 4.88
- FBXO3 (F-box protein 3): biochemical pActivity 4.9
- RAD51 (RAD51 recombinase): biochemical pActivity 5.51
- NSD2 (nuclear receptor binding SET domain protein 2): biochemical pActivity 5.27
- POLB (DNA polymerase beta): biochemical pActivity 4.1

Compound: PD230532
